# PMC10363146-41598 2023 38681 MOESM1 ESM.pdf-471-SGK223 PRAG1

Organism: Homo sapiens
Source: Enrichr library Rummagene kinases
Set type: gene sets mined from supplementary tables of open-access papers
Resource: https://rummagene.com/

Genes (23):
- XIRP1 (xin actin binding repeat containing 1)
- SLC2A14 (solute carrier family 2 member 14)
- LBR (lamin B receptor)
- DNAJB11 (DnaJ heat shock protein family (Hsp40) member B11)
- HRH1 (histamine receptor H1)
- RELB (RELB proto-oncogene, NF-kB subunit)
- RHOU (ras homolog family member U)
- SOX30 (SRY-box transcription factor 30)
- EPHA2 (EPH receptor A2)
- CDKN1A (cyclin dependent kinase inhibitor 1A)
- FBXL12 (F-box and leucine rich repeat protein 12)
- SLC2A3 (solute carrier family 2 member 3)
- BCAR1 (BCAR1 scaffold protein, Cas family member)
- RBMS1 (RNA binding motif single stranded interacting protein 1)
- EZR (ezrin)
- RYBP (RING1 and YY1 binding protein)
- CHSY1 (chondroitin sulfate synthase 1)
- MAFF (MAF bZIP transcription factor F)
- LRRC59 (leucine rich repeat containing 59)
- TAMALIN (trafficking regulator and scaffold protein tamalin)
- ARHGAP17 (Rho GTPase activating protein 17)
- RND1 (Rho family GTPase 1)
- SPHK1 (sphingosine kinase 1)

Study: PMC10363146
